Gorilla gorilla gorilla: curated Gene Ontology annotations (part 2 of 5)
Source: UniProt-GOA
Evidence codes: EXP inferred from experiment; IDA direct assay; IKR key residues; ISS sequence or structural similarity

respiratory chain complex (cellular component, GO:0098803)
- NDUFA13: located in, ISS

respiratory chain complex I (cellular component, GO:0045271)
- NDUFA2: part of, ISS
- NDUFA12: part of, ISS
- NDUFB5: part of, ISS
- NDUFA13: part of, ISS
- NDUFB11: part of, ISS
- NDUFB2: part of, ISS
- NDUFS2: part of, ISS
- NDUFB1: part of, ISS
- NDUFS7: part of, ISS
- NDUFAB1: part of, ISS
- NDUFB9: part of, ISS
- NDUFA6: part of, ISS
- MT-ND4L: part of, ISS
- NDUFA9: part of, ISS
- NDUFS1: part of, ISS
- NDUFS6: part of, ISS
- NDUFB8: part of, ISS
- NDUFS8: part of, ISS
- NDUFA5: part of, ISS
- NDUFB10: part of, ISS
- NDUFA11: part of, ISS
- NDUFV1: part of, ISS
- NDUFC1: part of, ISS
- NDUFA1: part of, ISS
- NDUFA3: part of, ISS
- NDUFS5: part of, ISS
- NDUFB4: part of, ISS
- NDUFV3: part of, ISS
- NDUFA10: part of, ISS
- NDUFA8: part of, ISS
- NDUFB6: part of, ISS
- NDUFS4: part of, ISS
- NDUFS3: part of, ISS
- NDUFV2: part of, ISS
- NDUFC2: part of, ISS
- NDUFB3: part of, ISS
- NDUFA7: part of, ISS
- NDUFB7: part of, ISS

respiratory chain complex IV (cellular component, GO:0045277)
- MT-CO2: part of, ISS
- MT-CO3: part of, ISS
- COXFA4: part of, ISS

ribonucleoprotein complex (cellular component, GO:1990904)
- APOBEC3G: part of, ISS

ripoptosome (cellular component, GO:0097342)
- FADD (FAS-associated death domain protein): part of, ISS

rough endoplasmic reticulum (cellular component, GO:0005791)
- PTGDS: located in, ISS

ruffle membrane (cellular component, GO:0032587)
- AIF1: colocalizes with, ISS

sarcolemma (cellular component, GO:0042383)
- ACTN1: located in, ISS

secretory granule (cellular component, GO:0030141)
- VEGFA: located in, ISS

slit diaphragm (cellular component, GO:0036057)
- MAGI2: located in, ISS

smooth muscle dense body (cellular component, GO:0030486)
- ACTN1: located in, ISS

spectrin-associated cytoskeleton (cellular component, GO:0014731)
- RHBG: located in, ISS

sperm midpiece (cellular component, GO:0097225)
- DEFB1: located in, ISS

spindle midzone (cellular component, GO:0051233)
- PKP4: located in, ISS

spindle pole (cellular component, GO:0000922)
- PKP4: located in, ISS

stress fiber (cellular component, GO:0001725)
- NEBL: located in, ISS
- ACTN1: located in, ISS

striated muscle thin filament (cellular component, GO:0005865)
- TNNT2 (Troponin T, cardiac muscle): located in, ISS

symbiont cell surface (cellular component, GO:0106139)
- CFB: is active in, ISS
- C2: is active in, ISS
- MBL2: is active in, ISS

synapse (cellular component, GO:0045202)
- MAGI2: located in, ISS
- MME: located in, ISS
- SNCA: located in, ISS

synaptic vesicle (cellular component, GO:0008021)
- MME: located in, ISS

terminal web (cellular component, GO:1990357)
- ACTN1: located in, ISS

transcription regulator complex (cellular component, GO:0005667)
- SIX1: part of, ISS

troponin complex (cellular component, GO:0005861)
- TNNT2: part of, ISS

tubulin complex (cellular component, GO:0045298)
- MAPT: part of, ISS

very-low-density lipoprotein particle (cellular component, GO:0034361)
- APOE: part of, ISS

vesicle (cellular component, GO:0031982)
- CAMP: located in, ISS

vesicle membrane (cellular component, GO:0012506)
- ACP3: located in, ISS (part of growth cone; part of spinal cord; part of sensory neuron of dorsal root ganglion; part of pain receptor cell)

voltage-gated potassium channel complex (cellular component, GO:0008076)
- KCNS1: part of, ISS

zonula adherens (cellular component, GO:0005915)
- ACTN1: located in, ISS

15-hydroxyprostaglandin-D dehydrogenase (NADP+) activity (molecular function, GO:0047020)
- AKR1C3: enables, ISS

2'-5'-oligoadenylate synthetase activity (molecular function, GO:0001730)
- OAS1 (2'-5' oligoadenylate synthase): enables, IDA (part of defense response to virus) PMID:30713099

3',5'-cGMP-stimulated cyclic-nucleotide phosphodiesterase activity (molecular function, GO:0004118)
- PDE2A: enables, ISS

3',5'-cyclic-AMP phosphodiesterase activity (molecular function, GO:0004115)
- PDE2A: enables, ISS

3',5'-cyclic-GMP phosphodiesterase activity (molecular function, GO:0047555)
- PDE2A: enables, ISS

3'-5' exonuclease activity (molecular function, GO:0008408)
- APEX1: enables, ISS

3'-tRNA processing endoribonuclease activity (molecular function, GO:0042781)
- ELAC2: enables, ISS

3-galactosyl-N-acetylglucosaminide 4-alpha-L-fucosyltransferase activity (molecular function, GO:0017060)
- FUT5 (4-galactosyl-N-acetylglucosaminide 3-alpha-L-fucosyltransferase FUT5): enables, ISS

4-galactosyl-N-acetylglucosaminide 3-alpha-L-fucosyltransferase activity (molecular function, GO:0017083)
- FUT6: enables, ISS
- FUT5: enables, ISS

5'-nucleotidase activity (molecular function, GO:0008253)
- ACP3: enables, ISS

ABC-type peptide antigen transporter activity (molecular function, GO:0015433)
- TAP1: enables, ISS

ATP hydrolysis activity (molecular function, GO:0016887)
- CFTR: enables, ISS

BH3 domain binding (molecular function, GO:0051434)
- BAX: enables, ISS

BMP receptor binding (molecular function, GO:0070700)
- BMP2: enables, ISS

C-C chemokine receptor activity (molecular function, GO:0016493)
- CCR5: enables, ISS
- MRGPRX2: enables, ISS

CCR6 chemokine receptor binding (molecular function, GO:0031731)
- DEFB1: enables, ISS

D1 dopamine receptor binding (molecular function, GO:0031748)
- CAV2: enables, ISS PMID:15569306

DNA binding (molecular function, GO:0003677)
- HMGB2: enables, ISS
- FOXP2 (Forkhead box protein P2): enables, ISS
- PPARGC1A: enables, ISS
- TBX6 (T-box transcription factor TBX6): enables, ISS

DNA binding, bending (molecular function, GO:0008301)
- HMGB3 (High mobility group protein B3): enables, ISS
- HMGB2: enables, ISS

DNA-(abasic site) binding (molecular function, GO:0140431)
- APEX1: enables, ISS

DNA-(apurinic or apyrimidinic site) endonuclease activity (molecular function, GO:0003906)
- APEX1: enables, ISS

DNA-binding transcription activator activity (molecular function, GO:0001216)
- TBX6: enables, ISS

DNA-binding transcription factor activity (molecular function, GO:0003700)
- SIX1: enables, ISS

DNA-binding transcription factor activity, RNA polymerase II-specific (molecular function, GO:0000981)
- STAT1: enables, ISS

Delta4-3-oxosteroid 5beta-reductase activity (molecular function, GO:0047787)
- AKR1C3: enables, ISS

G protein-coupled acetylcholine receptor activity (molecular function, GO:0016907)
- CHRM3: enables, ISS

G protein-coupled opioid receptor activity (molecular function, GO:0004985)
- MRGPRX2: enables, ISS

G protein-coupled receptor activity (molecular function, GO:0004930)
- ADGRG1: enables, ISS
- F2RL1: enables, ISS
- FPR1: enables, ISS
- F2R: enables, ISS
- MRGPRX2: enables, ISS

G protein-coupled serotonin receptor activity (molecular function, GO:0004993)
- HTR1B: enables, ISS
- HTR1A: enables, ISS

G-protein alpha-subunit binding (molecular function, GO:0001965)
- F2RL1: enables, ISS
- F2R: enables, ISS

G-protein beta-subunit binding (molecular function, GO:0031681)
- F2RL1: enables, ISS
- F2R: enables, ISS

GPI anchor phospholipase D activity (molecular function, GO:0004621)
- GPLD1: enables, ISS

HLA-A specific activating MHC class I receptor activity (molecular function, GO:0030108)
- CTSH: enables, ISS

HLA-A specific inhibitory MHC class I receptor activity (molecular function, GO:0030107)
- G3QW36: enables, ISS

HLA-B specific inhibitory MHC class I receptor activity (molecular function, GO:0030109)
- G3QW36: enables, ISS

MHC class I protein binding (molecular function, GO:0042288)
- G3QW36: enables, ISS

MHC class I receptor activity (molecular function, GO:0032393)
- G3QW36: enables, ISS

N-acetyl-beta-D-glucosaminide beta-(1,3)-galactosyltransferase activity (molecular function, GO:0008499)
- B3GALT1 (Beta-1,3-galactosyltransferase 1): enables, ISS

N-acetylglucosamine-6-sulfatase activity (molecular function, GO:0008449)
- SULF1: enables, ISS

N-acylneuraminate cytidylyltransferase activity (molecular function, GO:0008781)
- CMAS (N-acylneuraminate cytidylyltransferase): enables, ISS

NADH dehydrogenase (ubiquinone) activity (molecular function, GO:0008137)
- MT-ND6: enables, ISS
- MT-ND5: enables, ISS
- MT-ND1: enables, ISS
- NDUFS2: enables, ISS
- NDUFS7: enables, ISS
- MT-ND4L: enables, ISS
- NDUFS1: enables, ISS; contributes to, ISS
- NDUFS8: enables, ISS; contributes to, ISS
- NDUFV1: enables, ISS
- MT-ND4: enables, ISS
- MT-ND2: enables, ISS
- MT-ND3: enables, ISS
- NDUFS4: contributes to, ISS
- NDUFS3: enables, ISS
- NDUFV2: enables, ISS

NADH dehydrogenase activity (molecular function, GO:0003954)
- NDUFS2: contributes to, ISS
- NDUFS7: contributes to, ISS
- NDUFS8: contributes to, ISS
- NDUFS3: enables, ISS

PDZ domain binding (molecular function, GO:0030165)
- CRIPT: enables, ISS

RNA nuclease activity (molecular function, GO:0004540)
- ANG: enables, ISS

RNA polymerase binding (molecular function, GO:0070063)
- BRCA1: enables, ISS

SMAD binding (molecular function, GO:0046332)
- MAGI2: enables, ISS

Wnt-protein binding (molecular function, GO:0017147)
- PTPRO: enables, ISS

acetylcholine binding (molecular function, GO:0042166)
- CHRM3: enables, ISS

acid phosphatase activity (molecular function, GO:0003993)
- ACP3: enables, ISS

actin binding (molecular function, GO:0003779)
- TNNT2: enables, ISS
- ANG: enables, ISS

actin filament binding (molecular function, GO:0051015)
- AIF1: enables, ISS

aldose reductase (NADPH) activity (molecular function, GO:0004032)
- AKR1C3: enables, ISS

alkane 1-monooxygenase activity (molecular function, GO:0018685)
- LOC101125692: enables, ISS

all-trans-retinol dehydrogenase (NAD+) activity (molecular function, GO:0004745)
- AKR1C3: enables, ISS

all-trans-retinyl-ester hydrolase, 11-cis retinol forming activity (molecular function, GO:0052885)
- RPE65: enables, ISS

alpha-(1,2)-fucosyltransferase activity (molecular function, GO:0031127)
- FUT2 (Galactoside alpha-(1,2)-fucosyltransferase 2): enables, ISS
- FUT1 (Galactoside alpha-(1,2)-fucosyltransferase 1): enables, ISS

alpha-actinin binding (molecular function, GO:0051393)
- ACTN1: enables, ISS

aminopeptidase activity (molecular function, GO:0004177)
- CTSH: enables, ISS

ammonium channel activity (molecular function, GO:0008519)
- RHBG: enables, ISS

amyloid-beta binding (molecular function, GO:0001540)
- APOE: enables, ISS
- TGFB2: enables, ISS

androsterone dehydrogenase [NAD(P)+] activity (molecular function, GO:0047023)
- AKR1C3: enables, ISS

apolipoprotein binding (molecular function, GO:0034185)
- PCSK9: enables, ISS

arachidonate epoxygenase activity (molecular function, GO:0008392)
- LOC101125692: enables, ISS

aralkylamine N-acetyltransferase activity (molecular function, GO:0004059)
- AANAT: enables, ISS

arylsulfatase activity (molecular function, GO:0004065)
- SULF1: enables, ISS

beta-1 adrenergic receptor binding (molecular function, GO:0031697)
- MAGI2: enables, ISS

bicarbonate transmembrane transporter activity (molecular function, GO:0015106)
- CFTR: enables, ISS

cGMP binding (molecular function, GO:0030553)
- PDE2A: enables, ISS

calcium ion binding (molecular function, GO:0005509)
- CLEC3B: enables, ISS
- PPP3CB: enables, ISS
- GJB2: enables, ISS
- TNNC1 (Troponin C, slow skeletal and cardiac muscles): enables, ISS

calmodulin binding (molecular function, GO:0005516)
- PPP3CB: enables, ISS

calmodulin-dependent protein phosphatase activity (molecular function, GO:0033192)
- PPM1F: enables, ISS

carbohydrate binding (molecular function, GO:0030246)
- CD34: enables, ISS

carbon dioxide transmembrane transporter activity (molecular function, GO:0035379)
- RHBG: enables, ISS

carbonate dehydratase activity (molecular function, GO:0004089)
- CA1: enables, ISS

cardiolipin binding (molecular function, GO:1901612)
- RPE65: enables, ISS

channel activity (molecular function, GO:0015267)
- BAX: enables, ISS

chemoattractant activity (molecular function, GO:0042056)
- CCL3: enables, ISS
- VEGFA: enables, ISS

chemokine activity (molecular function, GO:0008009)
- CCL3: enables, ISS

chitin binding (molecular function, GO:0008061)
- CHI3L1: enables, ISS

chloride channel activity (molecular function, GO:0005254)
- CFTR: enables, ISS

chloride channel inhibitor activity (molecular function, GO:0019869)
- CFTR: enables, ISS

chloride transmembrane transporter activity (molecular function, GO:0015108)
- CFTR: enables, ISS

cholesterol binding (molecular function, GO:0015485)
- APOD: enables, ISS

chromatin DNA binding (molecular function, GO:0031490)
- APEX1: enables, ISS
- PPARGC1A: enables, ISS

cis-regulatory region sequence-specific DNA binding (molecular function, GO:0000987)
- HMGB2: enables, ISS
- POU5F1: enables, ISS

class II DNA-(apurinic or apyrimidinic site) endonuclease activity (molecular function, GO:0052720)
- APEX1: enables, ISS

coenzyme A diphosphatase activity (molecular function, GO:0010945)
- NUDT7: enables, ISS

collagen binding (molecular function, GO:0005518)
- ADGRG1: enables, ISS

complement component C5a receptor activity (molecular function, GO:0004878)
- C5AR1: enables, ISS

copper ion binding (molecular function, GO:0005507)
- ANG: enables, ISS
- PRNP: enables, ISS
- SNCA: enables, ISS

creatine kinase activity (molecular function, GO:0004111)
- CKM: enables, ISS

cyanamide hydratase activity (molecular function, GO:0018820)
- CA1: enables, ISS

cysteine-type endopeptidase activator activity involved in apoptotic process (molecular function, GO:0008656)
- CTSH: enables, ISS

cysteine-type endopeptidase activity (molecular function, GO:0004197)
- CTSH: enables, ISS

cysteine-type peptidase activity (molecular function, GO:0008234)
- CTSH: enables, ISS

cytidine deaminase activity (molecular function, GO:0004126)
- APOBEC3G: enables, ISS

cytochrome-c oxidase activity (molecular function, GO:0004129)
- MT-CO2: enables, ISS; contributes to, ISS
- MT-CO3: enables, ISS

cytokine activity (molecular function, GO:0005125)
- VEGFA: enables, ISS

cytokine binding (molecular function, GO:0019955)
- POU5F1: enables, ISS

cytoskeletal protein binding (molecular function, GO:0008092)
- NEBL: enables, ISS

damaged DNA binding (molecular function, GO:0003684)
- APEX1: enables, ISS

double-stranded DNA 3'-5' DNA exonuclease activity (molecular function, GO:0008311)
- APEX1: enables, ISS

double-stranded DNA binding (molecular function, GO:0003690)
- HMGB2: enables, ISS
- PQBP1: enables, ISS

double-stranded RNA binding (molecular function, GO:0003725)
- OAS1: enables, IDA (part of defense response to virus) PMID:30713099
- PRKRIP1: enables, ISS

endopeptidase activity (molecular function, GO:0004175)
- CTSH: enables, ISS
- LOC101132797: enables, ISS

enzyme binding (molecular function, GO:0019899)
- PPP3CB: enables, ISS

eukaryotic initiation factor 4E binding (molecular function, GO:0008190)
- ANGEL1: enables, ISS
- EIF4EBP1: enables, ISS
- EIF4G1: enables, ISS

extracellular matrix binding (molecular function, GO:0050840)
- ADGRG1: enables, ISS

fibronectin binding (molecular function, GO:0001968)
- VEGFA: enables, ISS

follicle-stimulating hormone activity (molecular function, GO:0016913)
- FSHB: enables, ISS

four-way junction DNA binding (molecular function, GO:0000400)
- HMGB3: enables, ISS
- HMGB2: enables, ISS

galactoside 2-alpha-L-fucosyltransferase activity (molecular function, GO:0008107)
- FUT2: enables, ISS

galactosyltransferase activity (molecular function, GO:0008378)
- A4GALT (Lactosylceramide 4-alpha-galactosyltransferase): enables, ISS

gap junction channel activity (molecular function, GO:0005243)
- GJB2: enables, ISS

geranylgeranyl diphosphate reductase activity (molecular function, GO:0102067)
- AKR1C3: enables, ISS

growth factor activity (molecular function, GO:0008083)
- VEGFA: enables, ISS

guanyl-nucleotide exchange factor activity (molecular function, GO:0005085)
- ARHGEF15: enables, ISS

heparan sulfate binding (molecular function, GO:1904399)
- PPIA: enables, ISS

heparan sulfate proteoglycan binding (molecular function, GO:0043395)
- APOE: enables, ISS

heparin binding (molecular function, GO:0008201)
- ADGRG1: enables, ISS
- CLEC3B: enables, ISS
- ANG: enables, ISS
- VEGFA: enables, ISS
- APOE: enables, ISS

histamine receptor activity (molecular function, GO:0004969)
- HRH1: enables, ISS

hormone activity (molecular function, GO:0005179)
- BGLAP: enables, ISS

hyaluronic acid binding (molecular function, GO:0005540)
- HYAL2: enables, ISS

hyaluronoglucuronidase activity (molecular function, GO:0033906)
- HYAL2: enables, ISS

hyalurononglucosaminidase activity (molecular function, GO:0004415)
- HYAL1: enables, ISS
- HYAL2: enables, ISS

identical protein binding (molecular function, GO:0042802)
- TGFB3: enables, ISS
- DEFB1: enables, ISS
- MSTN: enables, ISS
- G3R3M8: enables, ISS
- ALDH5A1 (Succinate-semialdehyde dehydrogenase, mitochondrial): enables, ISS
- APOE: enables, ISS
- SNCA: enables, ISS

insulin-like growth factor binding (molecular function, GO:0005520)
- IGF1R: enables, ISS

integrin binding (molecular function, GO:0005178)
- PPIA: enables, ISS

intracellularly ATP-gated chloride channel activity (molecular function, GO:0005260)
- CFTR: enables, ISS

ketoreductase activity (molecular function, GO:0045703)
- AKR1C3: enables, ISS

ketosteroid monooxygenase activity (molecular function, GO:0047086)
- AKR1C3: enables, ISS

kinase activity (molecular function, GO:0016301)
- CCL3: enables, ISS

lactosylceramide 4-alpha-galactosyltransferase activity (molecular function, GO:0050512)
- A4GALT: enables, ISS

leukotriene-B4 20-monooxygenase activity (molecular function, GO:0050051)
- LOC101125692: enables, ISS

lipid binding (molecular function, GO:0008289)
- BAX: enables, ISS

lipopolysaccharide binding (molecular function, GO:0001530)
- DEFB118: enables, ISS

lipopolysaccharide immune receptor activity (molecular function, GO:0001875)
- TLR4: enables, ISS

lipoprotein lipase activity (molecular function, GO:0004465)
- LPL (Lipoprotein lipase): enables, ISS

low-density lipoprotein particle binding (molecular function, GO:0030169)
- PCSK9: enables, ISS

low-density lipoprotein particle receptor binding (molecular function, GO:0050750)
- APOE: enables, ISS

lysophosphatidic acid phosphatase activity (molecular function, GO:0052642)
- ACP3: enables, ISS

mast cell secretagogue receptor activity (molecular function, GO:1990595)
- MRGPRX2: enables, ISS

metalloaminopeptidase activity (molecular function, GO:0070006)
- ENPEP (Aminopeptidase): enables, ISS

metallodipeptidase activity (molecular function, GO:0070573)
- DPEP1: enables, ISS

metalloendopeptidase activity (molecular function, GO:0004222)
- MME: enables, ISS

metalloendopeptidase inhibitor activity (molecular function, GO:0008191)
- NGF: enables, ISS

methylglyoxal synthase activity (molecular function, GO:0008929)
- TPI1 (Triosephosphate isomerase): enables, ISS

microtubule binding (molecular function, GO:0008017)
- CRIPT: enables, ISS
- MAPT: enables, ISS

mitochondrial large ribosomal subunit binding (molecular function, GO:0140978)
- NDUFAB1: enables, ISS

modified amino acid binding (molecular function, GO:0072341)
- DPEP1: enables, ISS

neuropeptide Y receptor activity (molecular function, GO:0004983)
- G3QNC0 (G-protein coupled receptors family 1 profile domain-containing protein): NOT enables, IKR PMID:8910290

non-sequence-specific DNA binding, bending (molecular function, GO:0044378)
- HMGB2: enables, ISS

nuclear estrogen receptor binding (molecular function, GO:0030331)
- DNAAF4: enables, ISS

nucleosomal DNA binding (molecular function, GO:0031492)
- LOC101136093: enables, ISS

outward rectifier potassium channel activity (molecular function, GO:0015271)
- KCNK2: enables, ISS

oxidoreductase activity (molecular function, GO:0016491)
- APEX1: enables, ISS

oxidoreductase activity, acting on NAD(P)H, quinone or similar compound as acceptor (molecular function, GO:0016655)
- AKR1C3: enables, ISS

oxygen sensor activity (molecular function, GO:0019826)
- NDUFS2: enables, ISS

oxysterol binding (molecular function, GO:0008142)
- CAV1: enables, ISS

pattern recognition receptor activity (molecular function, GO:0038187)
- TRIM5: enables, ISS

peptidase activity (molecular function, GO:0008233)
- LOC101132797: enables, ISS

peptide binding (molecular function, GO:0042277)
- CRIP1: enables, ISS
- MME: enables, ISS

peptidyl-prolyl cis-trans isomerase activity (molecular function, GO:0003755)
- PPIB: enables, ISS
- PPIA: enables, ISS

phosphatase activator activity (molecular function, GO:0019211)
- BMP2: enables, ISS

phosphatase activity (molecular function, GO:0016791)
- ACP3: enables, ISS

phosphatase binding (molecular function, GO:0019902)
- MAGI2: enables, ISS

phosphatidylcholine binding (molecular function, GO:0031210)
- RPE65: enables, ISS

phosphatidylinositol 3-kinase binding (molecular function, GO:0043548)
- TYRO3: enables, ISS

phosphatidylinositol-3-phosphate phosphatase activity (molecular function, GO:0004438)
- MTMR1: enables, ISS

phosphatidylinositol-4,5-bisphosphate phospholipase C activity (molecular function, GO:0004435)
- PLCB1 (1-phosphatidylinositol 4,5-bisphosphate phosphodiesterase): enables, ISS
- PLCG2: enables, ISS
- PLCB2 (1-phosphatidylinositol 4,5-bisphosphate phosphodiesterase): enables, ISS

phosphatidylserine binding (molecular function, GO:0001786)
- RPE65: enables, ISS

phospholipase activator activity (molecular function, GO:0016004)
- CCL3: enables, ISS

phospholipid binding (molecular function, GO:0005543)
- F3: enables, ISS

phosphoprotein binding (molecular function, GO:0051219)
- LRP11 (Low-density lipoprotein receptor-related protein 11): enables, ISS

platelet-derived growth factor receptor binding (molecular function, GO:0005161)
- VEGFA: enables, ISS

potassium channel regulator activity (molecular function, GO:0015459)
- KCNS1: enables, ISS

potassium ion leak channel activity (molecular function, GO:0022841)
- KCNK2: enables, ISS

prostaglandin E receptor activity (molecular function, GO:0004957)
- PTGER4 (Prostaglandin E2 receptor EP4 subtype): enables, ISS

prostaglandin-D synthase activity (molecular function, GO:0004667)
- PTGDS: enables, ISS

protein binding (molecular function, GO:0005515)
- PPIB: enables, ISS
- TGFB1: enables, ISS
- CRTAP: enables, ISS

protein disulfide isomerase activity (molecular function, GO:0003756)
- PDIA4 (Protein disulfide-isomerase A4): enables, ISS

protein domain specific binding (molecular function, GO:0019904)
- ANGEL1: enables, ISS

protein homodimerization activity (molecular function, GO:0042803)
- TPI1: enables, ISS
- ANG: enables, ISS
- TYR: enables, ISS
- FOXP2: enables, ISS
- ACTN1: enables, ISS
- APOA1 (Apolipoprotein A-I): enables, ISS
- TGFB2: enables, ISS
- PTPRO: enables, ISS

protein kinase activity (molecular function, GO:0004672)
- CCL3: enables, ISS
- RIPK3: enables, ISS (part of necroptotic signaling pathway)

protein kinase binding (molecular function, GO:0019901)
- G3QPM5: enables, ISS
- PRKRIP1: enables, ISS

protein kinase inhibitor activity (molecular function, GO:0004860)
- PRKRIP1: enables, ISS

protein phosphatase 2B binding (molecular function, GO:0030346)
- PPP3CB: enables, ISS

protein serine/threonine kinase activity (molecular function, GO:0004674)
- RIPK3: enables, ISS

protein serine/threonine phosphatase activity (molecular function, GO:0004722)
- PPM1F: enables, ISS

protein tyrosine kinase activator activity (molecular function, GO:0030296)
- G3QPM5: enables, ISS

protein tyrosine kinase activity (molecular function, GO:0004713)
- TYRO3: enables, ISS

protein tyrosine phosphatase activity (molecular function, GO:0004725)
- PTPRO: enables, ISS

protein-containing complex binding (molecular function, GO:0044877)
- CRIPT: enables, ISS
- G3R3M8: enables, ISS

proton channel activity (molecular function, GO:0015252)
- MT-ATP6: enables, ISS

quinol-cytochrome-c reductase activity (molecular function, GO:0008121)
- UQCRFS1 (Cytochrome b-c1 complex subunit Rieske, mitochondrial): enables, ISS

receptor antagonist activity (molecular function, GO:0048019)
- ASIP: enables, ISS

receptor ligand activity (molecular function, GO:0048018)
- VEGFA: enables, ISS

receptor signaling protein tyrosine kinase inhibitor activity (molecular function, GO:0030294)
- HYAL2: enables, ISS

retinal dehydrogenase (NAD+) activity (molecular function, GO:0001758)
- AKR1C3: enables, ISS

retinoid binding (molecular function, GO:0005501)
- PTGDS: enables, ISS

sequence-specific DNA binding (molecular function, GO:0043565)
- SIX1: enables, ISS

serine-type endopeptidase activity (molecular function, GO:0004252)
- CFB: enables, ISS
- CTSH: enables, ISS
- C2: enables, ISS

signaling receptor binding (molecular function, GO:0005102)
- ANG: enables, ISS
- TGFB2: enables, ISS

signaling receptor complex adaptor activity (molecular function, GO:0030159)
- MAGI2: enables, ISS

sodium channel regulator activity (molecular function, GO:0017080)
- GPLD1: enables, ISS

structural constituent of bone (molecular function, GO:0008147)
- BGLAP: enables, ISS

structural constituent of chromatin (molecular function, GO:0030527)
- LOC101136093: enables, ISS

succinate-semialdehyde dehydrogenase (NAD+) activity (molecular function, GO:0004777)
- ALDH5A1: enables, ISS

supercoiled DNA binding (molecular function, GO:0097100)
- HMGB2: enables, ISS

testosterone dehydrogenase (NADP+) activity (molecular function, GO:0047045)
- AKR1C3: enables, ISS

thiamine phosphate phosphatase activity (molecular function, GO:0042131)
- ACP3: enables, ISS

thyroid hormone binding (molecular function, GO:0070324)
- CTSH: enables, ISS

transcription cis-regulatory region binding (molecular function, GO:0000976)
- MSX2 (Homeobox protein MSX-2): enables, ISS

transcription coactivator activity (molecular function, GO:0003713)
- BRCA1: enables, ISS
- PPARGC1A: enables, ISS

transcription corepressor activity (molecular function, GO:0003714)
- HDAC3 (Histone deacetylase 3): enables, ISS

transforming growth factor beta binding (molecular function, GO:0050431)
- TGFB3: enables, ISS
- TGFBR1: enables, ISS

transforming growth factor beta receptor activity, type I (molecular function, GO:0005025)
- TGFBR1: enables, ISS

transforming growth factor beta receptor binding (molecular function, GO:0005160)
- TGFB2: enables, ISS

triose-phosphate isomerase activity (molecular function, GO:0004807)
- TPI1: enables, ISS

tropomyosin binding (molecular function, GO:0005523)
- TNNT2: enables, ISS

troponin C binding (molecular function, GO:0030172)
- TNNT2: enables, ISS

troponin I binding (molecular function, GO:0031013)
- TNNT2: enables, ISS

type 1 melanocortin receptor binding (molecular function, GO:0070996)
- ASIP: enables, ISS

type I transforming growth factor beta receptor binding (molecular function, GO:0034713)
- TGFB3: enables, ISS
- TGFB1: enables, ISS

type II activin receptor binding (molecular function, GO:0070699)
- MAGI2: enables, ISS

type II transforming growth factor beta receptor binding (molecular function, GO:0005114)
- TGFB3: enables, ISS
- TGFB1: enables, ISS
- TGFB2: enables, ISS

type III transforming growth factor beta receptor binding (molecular function, GO:0034714)
- TGFB3: enables, ISS
- TGFB1: enables, ISS
- TGFB2: enables, ISS

tyrosinase activity (molecular function, GO:0004503)
- TYR: enables, ISS

ubiquitin protein ligase activity (molecular function, GO:0061630)
- BRCA1: enables, ISS

ubiquitin-protein transferase activity (molecular function, GO:0004842)
- BRCA1: enables, ISS
- TRIM5: enables, ISS

vascular endothelial growth factor receptor 1 binding (molecular function, GO:0043183)
- VEGFA: enables, ISS

vascular endothelial growth factor receptor 2 binding (molecular function, GO:0043184)
- VEGFA: enables, ISS

vascular endothelial growth factor receptor binding (molecular function, GO:0005172)
- VEGFA: enables, ISS

very-low-density lipoprotein particle binding (molecular function, GO:0034189)
- PCSK9: enables, ISS

vinculin binding (molecular function, GO:0017166)
- ACTN1: enables, ISS

virus receptor activity (molecular function, GO:0001618)
- HYAL1: NOT enables, ISS in interaction with taxon 11746
- HYAL2: enables, ISS

zinc ion binding (molecular function, GO:0008270)
- CRIP1: enables, ISS
- DPEP1: enables, ISS
- MME: enables, ISS

ATP biosynthetic process (biological process, GO:0006754)
- TGFB1: involved in, ISS

B cell apoptotic process (biological process, GO:0001783)
- BAX: involved in, ISS

B cell receptor transport into membrane raft (biological process, GO:0032597)
- G3QPM5: involved in, ISS

BMP signaling pathway (biological process, GO:0030509)
- MEGF8: involved in, ISS (results in morphogenesis of ophthalmic nerve)
- BMP2: involved in, ISS
